Disease: Oligoanuria
Species: Homo sapiens
Database: Rat Genome Database disease ontology annotations
Description: Oliguria in which there is temporary anuria (complete cessation of urinary flow).
Identifier: DOID:9008413
Parent terms: is a anuria; is a Oliguria
Evidence codes: IEP expression pattern

Genes annotated directly (1):
- IL1RN (interleukin 1 receptor antagonist): IEP PMID:10603133
